GO0051258 protein polymerization
Mus musculus, miEAA, miRWalk GO mature

microRNAs (6):
- mmu-let-7b-5p
- mmu-miR-15a-5p
- mmu-miR-26a-5p
- mmu-miR-340-5p
- mmu-miR-34b-5p
- mmu-miR-541-5p
